# Ski complex

Organism: Saccharomyces cerevisiae S288C
Source: Gene Ontology annotations
Aspect: cellular component
Evidence codes: IBA biological aspect of ancestor; IDA direct assay; IEA electronic annotation; IPI physical interaction

A protein complex that regulates RNA degradation by the exosome complex. In Saccharomyces the complex has a heterotetrameric stoichiometry consisting of one copy each of Ski2p and Ski3 and two copies of Ski8p.

Genes annotated directly (3):
- SKI3 (SKI complex subunit tetratricopeptide repeat protein SKI3): part of, IDA PMID:10744028; IDA PMID:18042677; IPI with SKI2 PMID:18042677; IPI PMID:23953113; 2 more
- SKI8 (SKI complex subunit WD repeat protein SKI8): part of, IDA PMID:10744028; IDA PMID:18042677; IPI with SKI2 PMID:18042677; IPI PMID:23953113
- SKI2 (SKI complex RNA helicase subunit SKI2): part of, IDA PMID:10744028; IDA PMID:18042677; IPI with SKI8 PMID:18042677; IPI with SKI3 PMID:18042677; 2 more

Identifier: GO:0055087
Parent terms: is a protein-containing complex; part of cytoplasm
